# Delayed menarche

Organism: Homo sapiens
Source: DisGeNET, all sources
Class: Disease or Syndrome

Score 0.1 to 0.3 (6):
FSHB, GHR, PTPN11, SLC25A13, STUB1, PHIP

UMLS: C0949173
